Organism: Homo sapiens
Source: CellMarker 2.0
Tissue: Skin
Condition: normal

Marker genes (2):
- TYMS (thymidylate synthetase): experiment (PMID 32344053)
- DUT (deoxyuridine triphosphatase): experiment (PMID 32344053)

Cell type: Proliferating cell, Skin
Papers: Single-cell transcriptomics combined with interstitial fluid proteomics defines cell type-specific immune regulation in atopic dermatitis. The Journal of allergy and clinical immunology 2020 (PMID 32344053)
